# picolinic acid biosynthetic process

Organism: Homo sapiens
Source: Gene Ontology annotations
Aspect: biological process
Evidence codes: TAS traceable author statement

The chemical reactions and pathways resulting in the formation of picolinic acid.

Genes annotated directly (1):
- ACMSD (aminocarboxymuconate semialdehyde decarboxylase): involved in, TAS PMID:19843166

Identifier: GO:1905004
Synonyms: picolinate biosynthesis; picolinate biosynthetic process; picolinic acid anabolism; picolinic acid biosynthesis; picolinic acid formation; picolinic acid synthesis
Parent terms: is a monocarboxylic acid biosynthetic process; is a pyridine-containing compound biosynthetic process
